GO term: triokinase activity
Species: Rattus norvegicus
Database: Gene Ontology annotations
Description: Catalysis of the reaction: D-glyceraldehyde + ATP = D-glyceraldehyde 3-phosphate + ADP + 2 H+.
Identifier: GO:0050354
Parent terms: is a kinase activity; is a phosphotransferase activity, alcohol group as acceptor
Aspect: molecular function
Evidence codes: IDA direct assay; IEA electronic annotation; ISO sequence orthology

Genes annotated directly (1):
- Tkfc (triokinase and FMN cyclase): enables, IDA PMID:8166629; IEA; ISO
